positive regulation of lymphocyte apoptotic process
Homo sapiens, miEAA, miRPathDB GO Biological process mature

microRNAs (1):
hsa-miR-214-3p
